RAPGEF3
Homo sapiens, miEAA, miRTarBase mature

microRNAs (6):
hsa-miR-4290, hsa-miR-6782-3p, hsa-miR-335-5p, hsa-miR-124-3p, hsa-miR-4714-3p, hsa-miR-4286
